Organism: Schizosaccharomyces pombe
Source: PomBase single-locus phenotype annotations

Genes whose perturbation gives this phenotype (2):
- mis4 (adherin Mis4): mis4-367 (amino_acid_mutation, Not assayed or wild type, Chromatin immunoprecipitation experiment) PMID:18079700
- hip1 (histone chaperone Hip1): hip1delta (deletion, microscopy) PMID:18077559

Further genes annotated to more specific terms (37):
- ago1 (argonaute)
- chp1 (heterochromatin (HP1) family chromodomain protein Chp1)
- chp2 (heterochromatin (HP1) family chromodomain protein Chp2)
- ckb1 (CK2 family regulatory subunit Ckb1)
- clr3 (class 2 histone deacetylase Clr3)
- clr4 (histone lysine H3-K9 methyltransferase (Suv39) Clr4)
- cnp1 (centromere-specific histone H3 CENP-A)
- cwf10 (GTPase Cwf10)
- dbp7 (ATP-dependent RNA helicase Dbp7)
- dcr1 (dicer)
- dis3 (3'-5' exoribonuclease subunit Dis3)
- ers1 (RNA-silencing factor Ers1)
- hrk1 (haspin-like kinase Hrk1)
- mcl1 (DNA polymerase alpha accessory factor Mcl1)
- mis15 (kinetochore protein Mis15)
- mis16 (histone H4 chaperone, CENP-A recruiting complex CENP-A chaperone Mis16)
- mis18 (kinetochore protein Mis18)
- mis19 (protein Mis19)
- mis6 (centromere connector protein mis6)
- pds5 (sister chromatid cohesion factor Pds5)
- pmt3 (small ubiquitin-like modifier pmt3)
- pob3 (histone H2A-H2B chaperone, FACT complex subunit Pob3)
- pol1 (DNA-directed DNA polymerase alpha catalytic subunit POL1)
- prp10 (U2 snRNP-associated protein SF3B1)
- rdp1 (RNA-directed RNA polymerase (RDRC) Rdp1)
- rhp6 (ubiquitin-conjugating enzyme E2 2)
- rnh1 (ribonuclease H Rnh1)
- scm3 (CENP-A histone chaperone Scm3)
- seb1 (poly(A)site selection protein Seb1)
- sfh1 (RSC complex subunit Sfh1)
- sim4 (kinetochore protein sim4)
- snf21 (RSC-type complex ATPase Snf21)
- SPOM_SPAC9G1.08C (phospholipase)
- spt6 (transcription elongation factor Spt6)
- swi6 (heterochromatin (HP1) family chromodomain protein Swi6)
- tas3 (RITS complex subunit 3)
- wpl1 (WAPL family protein)

Phenotype: abnormal protein localization to centromeric chromatin during vegetative growth
A cell phenotype observed in the vegetative growth phase of the life cycle in which the localization of a protein to centromeric chromatin is abnormal.
Identifier: FYPO:0005306
Synonyms: abnormal protein localisation to centromeric chromatin during vegetative growth; abnormal protein localization to chromatin at centromere
Parent terms: is a abnormal protein localization to centromere during vegetative growth; is a abnormal protein localization to chromatin during vegetative growth
Child terms with annotated genes: abolished protein localization to centromeric chromatin during vegetative growth (15); abnormal protein localization to CENP-A containing chromatin (11); increased protein localization to centromeric chromatin during mitotic G1 phase (1); decreased protein localization to centromeric chromatin during vegetative growth (30)
